# FDX1

Organism: Homo sapiens
Source: miEAA, miRTarBase mature

microRNAs (21):
hsa-miR-497-3p, hsa-miR-548x-3p, hsa-miR-4674, hsa-miR-6826-5p, hsa-miR-548ae-3p, hsa-miR-548aq-3p, hsa-miR-455-3p, hsa-miR-577, hsa-miR-4795-5p, hsa-miR-548am-3p, hsa-miR-3942-5p, hsa-miR-606, hsa-miR-101-5p, hsa-miR-30a-5p, hsa-miR-888-5p, hsa-miR-548ah-3p, hsa-miR-4703-5p, hsa-miR-548aj-3p, hsa-miR-4437, hsa-miR-3613-3p, hsa-miR-548j-3p
